microRNA set: ITM2C
Species: Homo sapiens
Database: miEAA, miRTarBase mature

microRNAs (67):
- hsa-miR-4668-5p
- hsa-miR-4306
- hsa-miR-5196-5p
- hsa-miR-1909-3p
- hsa-miR-18b-5p
- hsa-miR-548ah-5p
- hsa-miR-5681a
- hsa-miR-4763-3p
- hsa-miR-6780b-5p
- hsa-miR-1207-5p
- hsa-miR-4716-3p
- hsa-miR-5192
- hsa-miR-6891-5p
- hsa-miR-4725-3p
- hsa-miR-103a-3p
- hsa-miR-548t-5p
- hsa-miR-548f-5p
- hsa-miR-651-3p
- hsa-miR-218-5p
- hsa-miR-541-3p
- hsa-miR-5584-5p
- hsa-miR-3125
- hsa-miR-548x-5p
- hsa-miR-620
- hsa-miR-548az-5p
- hsa-miR-6770-5p
- hsa-miR-548aw
- hsa-miR-4531
- hsa-miR-4533
- hsa-miR-4271
- hsa-miR-765
- hsa-miR-6823-5p
- hsa-miR-18a-3p
- hsa-miR-324-5p
- hsa-miR-4644
- hsa-miR-320e
- hsa-miR-4726-5p
- hsa-miR-548aj-5p
- hsa-miR-185-5p
- hsa-miR-1252-5p
- hsa-miR-4779
- hsa-miR-6859-5p
- hsa-miR-6722-3p
- hsa-miR-7160-5p
- hsa-miR-6826-3p
- hsa-miR-6721-5p
- hsa-miR-548g-5p
- hsa-miR-4735-3p
- hsa-miR-6792-5p
- hsa-miR-3916
- hsa-miR-6794-5p
- hsa-miR-625-5p
- hsa-miR-6895-5p
- hsa-miR-6510-5p
- hsa-miR-654-5p
- hsa-miR-3148
- hsa-miR-4747-5p
- hsa-miR-4640-5p
- hsa-miR-1270
- hsa-miR-6798-5p
- hsa-miR-3609
- hsa-miR-877-3p
- hsa-miR-18a-5p
- hsa-miR-1468-3p
- hsa-miR-3173-3p
- hsa-miR-1253
- hsa-miR-296-3p
